Gene list: ASB6
Species: Homo sapiens
Database: Enrichr library BioPlex 2017
Set type: proteins that physically interact with the named protein or belong to its complex
Resource: http://bioplex.hms.harvard.edu/

Genes (26):
CORO7, CUL5, DCXR, E2F6, ELOB, ELOC, GNB2, GPN3, HIF1AN, KIF2B, L3MBTL2, METAP2, MGA, NMT2, POLR2A, POLR2B, POLR2D, POLR2J, POLR2L, POLR2M, RNF41, RNF7, RPAP2, RPRD1A, RPRD1B,
UBR2
